# ZFP42 (ZFP42 zinc finger protein)

Organism: Homo sapiens
Source: ChEA3 tissue library, upper GI
Content: genes co-expressed with the factor in samples of this tissue

Co-expressed genes (300):
MYLK3, RP11-481E4.1, KCNG4, MTND2P18, RPS23P9, MTND2P22, TRIM45, LSM3P5, HNRNPA1P67, VAV1, SIRT4, PGBD2, AC083873.4, CSRNP2, RP11-350E12.5, RNF39, KDM4D, FRG1CP, CTAGE15, EXOC5, OXTR, CNR2, AKAP17A, ACY3, DPP4,
PNRC1, PRR23C, RSBN1L, SNX15, GOLT1B, TMEM163, RBFOX1, DNAL4, OGA, AC141586.5, PRPS1, DND1, MAPKAPK5, GPR20, CTAGE4, PDIA4, ZSCAN2, RPL36AP26, UMPS, PCYT1B, MOBP, GALNT4, SSBP1, RP11-369G6.2, ZNF101,
ARHGAP18, ADRA1A, RP11-542C16.2, AC010287.1, AC023491.2, CACNA1F, UPF3AP3, RPL17P22, FYRD1, LGSN, RNF170, RHOH, GRM3, EIF5AL1, NUP155, LRP11, SNX8, KIAA1143, FAR2P3, EXOG, CGNL1, NRDE2, STRN3, RP3-520B18.1, SERPING1,
ADAM32, GABRA4, SCGB2B2, CNKSR3, DACH1, CRLF3, QTRT1, NACA2, LSM1, RPLP0P2, RP11-12A20.6, YAF2, LIN7B, CD3G, AC007906.1, VAX1, NACA4P, TMCO5B, RP5-827C21.1, DYNC2LI1, PCDHA4, CLIC2, PCDHB12, BPTF, MT-ND4L,
ATP5F1AP10, PAFAH1B3, ORMDL3, CCDC77, RP11-159H3.1, PSMD12, CYP46A1, RP11-353H3.1, METTL8, ZRANB3, KCNE4, NBN, APOBEC3C, CLCN3P1, IGDCC3, PDP2, RPS21, GDAP1L1, RP11-364B6.2, PPP2R3A, KRIT1, RP4-778K6.1, SSX1, RP11-29O13.1, RSRP1,
SNRPD2, SLC30A4, SLC25A48, TEX10, CENATAC, IKZF3, SLC13A4, PLAAT1, PTK7, GALM, C5AR2, SLC22A9, RNF187, KIR3DX1, RPL9P8, HCK, CADM2, PCDH17, HNRNPLL, ST6GALNAC3, SLC35E3, ZNF556, RP4-706A16.3, ZNF548, ATP5MG,
KANK3, IMPACT, FBH1, IFT25, HSF2, LGI1, SNX10, TLE4, RBM20, SULF1, RP11-1348G14.1, ATXN1, SLC9A4, CCL5, ITGAX, BBIP1, POU5F1B, RP11-222O23.1, SGSM1, CYP21A1P, BKGD, GAS1, DCAF4L1, ZNF480, RNF214,
SRRD, LRIG2, SEM1, ETF1P2, MEX3A, ENSA, LLPH, GOLGA5, RP11-264F23.1, YPEL5P2, TMPRSS7, SEC24D, TMEM126A, RP1-76C18.1, TEFM, ABCB5, SPACA1, AP4S1, POLR2J4, RP11-747I9.1, CLN3, HIVEP1, METAP1D, RP11-219H23.1, RP4-552O12.1,
ZNF471, NSUN5P2, BTF3P7, CTD-2015H6.2, AL645728.1, STRADA, UBQLN2, SRRT, CYSLTR1, RP11-512F24.1, ZDHHC15, RILPL2, PNPLA4, RP11-435I10.4, PTMAP4, RPL23AP59, HMGB1P39, PICK1, TMEM266, RP3-357I16.1, RP11-448N3.1, TRAPPC3L, DCAF4, DNASE1L3, TWSG1,
RP6-14C6.3, FAM209A, SPINK9, ZNF713, ISL2, ZNF880, MRPS14, ACBD5, ACTL6A, TTC7B, PLVAP, RP11-402G3.6, NAALADL2, ITGA11, RP11-564A8.4, AC024082.3, ZNF781, DDHD1, IGHVII-30-43, RP11-167N24.3, B3GALT1, KPNA5, NLRP8, PRR30, ZNF225,
GOLGA8Q, TMED11P, LA16C-60G3.5, RIMS2, NDUFA5P8, TXNRD2, FAM90A2P, WTIP, ACE3P, TARM1, TCTN1, RP11-219G17.6, GASK1B, MGAT4C, MARK2P11, RP11-1109M24.15, CT45A9, C19orf73, MCF2L2, CTC-661I16.2, PRAMEF15, RP11-790I12.4, AC068287.1, RP11-467L13.5, UBTFL1,
CCDC68, RPEP5, XXBAC-B33L19.10, RP11-325O24.2, MTND6P16, TRIM51FP, RPL5P34, AC010967.1, ADAMTS4, RP11-321E2.12, SHISA5, VN1R90P, GS1-345D13.1, AC004074.4, PGPEP1, SLC25A26, MRM3P1, RPL31P61, PDE12, RP1-43O17.2, SH2D7, RIPOR2, RP11-893G17.4, SDCBP2P1, RP11-348M3.6
